Organism: Homo sapiens
Source: Rat Genome Database disease ontology annotations
Evidence codes: EXP inferred from experiment; IAGP association of genotype and phenotype; ISS sequence or structural similarity

Genes annotated directly (1):
- F12: EXP from CTD; IAGP from ClinVar; IAGP from OMIM; 10 more

Disease: factor XII deficiency
A blood coagulation disease that is characterized by prolonged PTT time without clinical symptoms, and has material basis in a mutation in the F12 gene on chromosome 5q33.
Identifier: DOID:2231
Synonyms: Coagulation Factor 12 Deficiency; F12 deficiency; factor 12 deficiencies; Factor 12 Deficiency; factor XII deficiencies; factor XII deficiency disease
Parent terms: is a autosomal recessive disease; is a hemorrhagic disease; is a Inherited Blood Coagulation Disease; is a Coagulation Protein Disorders
